# ubiquitin protein ligase binding

Organism: Xenopus laevis
Source: Gene Ontology annotations
Aspect: molecular function
Evidence codes: IEA electronic annotation; IPI physical interaction; ISO sequence orthology

Binding to a ubiquitin protein ligase enzyme, any of the E3 proteins.

Genes annotated directly (2):
- fzd4.S (frizzled class receptor 4 S homeolog): enables, ISO PMID:11044615
- nlk.2.S (nemo-like kinase, gene 2 S homeolog): enables, IPI with rnf138.S PMID:16714285

Genes annotated directly: enables, IEA (19):
- cacul1.L (CDK2-associated, cullin domain 1 L homeolog)
- cacul1.S (CDK2-associated, cullin domain 1 S homeolog)
- cacybp.L (calcyclin binding protein L homeolog)
- cacybp.S (calcyclin binding protein S homeolog)
- cul1.L (cullin 1 L homeolog)
- cul1.S (cullin 1 S homeolog)
- cul2.L (cullin 2 L homeolog)
- cul2.S (cullin 2 S homeolog)
- cul3.L (cullin 3 L homeolog)
- cul3.S (cullin 3 S homeolog)
- cul4a.L (cullin 4A L homeolog)
- cul4a.S (cullin 4A S homeolog)
- cul4b.S (cullin 4B S homeolog)
- cul5.L (cullin 5 L homeolog)
- cul5.S (cullin 5 S homeolog)
- cul9.L (cullin 9 L homeolog)
- erlin2.L (ER lipid raft associated 2 L homeolog)
- erlin2.S (ER lipid raft associated 2 S homeolog)
- ube2w.S (ubiquitin conjugating enzyme E2W (putative) S homeolog)

Identifier: GO:0031625
Synonyms: ubiquitin ligase binding
Parent terms: is a ubiquitin-like protein ligase binding
